Set: oxygen consumption decreased WBPhenotype:0002163
Species: Caenorhabditis elegans
Database: WormEnrichr library Phenotypes WormBase 2018
Set type: genes associated with a phenotype

Genes (32):
acox-1.4, acs-4, acs-5, atfs-1, atgl-1, C30H6.9, clk-1, clk-10, clk-2, clk-3, clk-4, clk-5, clk-6, clk-7, clk-9, cox-5B, cpt-6, fahd-1, frh-1, gstk-1, gstk-2, haf-1, lid-1, mev-1, nduf-7,
sdha-1, sdha-2, sdhb-1, sdhd-1, spg-7, tpk-1, ulp-4
